autosomal recessive limb-girdle muscular dystrophy type 2F
Drosophila melanogaster, Alliance of Genome Resources disease annotations

An autosomal recessive limb-girdle muscular dystrophy that has material basis in mutation in the sarcoglycan-delta gene (SGCD).

Identifier: DOID:0110280
Synonyms: autosomal recessive limb-girdle muscular dystrophy 6; DELTA-SARCOGLYCANOPATHY; LGMD2F; LGMDR6; limb-girdle muscular dystrophy 2F; limb-girdle muscular dystrophy due to delta-sarcoglycan deficiency
Parent terms: is a autosomal recessive limb-girdle muscular dystrophy
Evidence codes: IEA electronic annotation

Associated genes (1):
- Scgdelta (Sarcoglycan delta): implicated via orthology, IEA based on SGCD (Hsa), Sgcd (Mmu)
